# DNMT1 (DNA methyltransferase 1)

Organism: Homo sapiens
Source: ChEA3, GTEx co-expression library
Content: the 300 genes whose expression follows the factor's most closely across GTEx samples

Co-expressed genes (300):
FANCI, FANCA, BUB1B, NCAPH, GINS1, DTL, CLSPN, CDCA5, KNTC1, TOP2A, HELLS, CDC45, BUB1, CDCA8, CDCA3, FIRRM, RAD54L, PLK4, EME1, PLK1, FANCD2, RAD51, ORC6, NUF2, XRCC2,
KIF15, TTK, KIF18A, GTSE1, NCAPG2, PRC1, KNL1, ZWINT, CDC20, RACGAP1, TPX2, NSD2, CDC25A, CIP2A, FOXM1, NCAPG, BRIP1, KIF20B, STIL, TRIP13, MIS18A, MCM4, RANBP1, KIFC1, RFWD3,
SUPT16H, TDP1, EXOSC9, SGO2, WDHD1, CKS2, CDC6, HJURP, ZWILCH, CCNB2, CENPH, NDC80, ASF1B, HASPIN, HMMR, KIF11, LMNB2, TYMS, CDCA2, CCDC138, MCM6, KHSRP, RAD51AP1, FBXO43, POLD1,
SMC2, SPDL1, SKA1, CEP72, CKAP2, GINS2, EXO1, SKA3, EZH2, DLGAP5, CENPF, PBK, ORC1, CDC7, SASS6, MELK, CDC25C, DEPDC1B, TOPBP1, FEN1, POLQ, RFC4, CEP55, WDR76, BIRC5,
TEDC2, MMS22L, CENPK, ESCO2, NCAPD2, CKAP2L, PCNA, MCM2, KPNA2, MND1, MTFR2, CENPE, BRCA2, SMC4, DIAPH3, PRIM1, AUNIP, DHX9, NUP62, VRK1, SGO1, TROAP, NEK2, DEPDC1, GINS4,
SHCBP1, CCNB1, NUP205, ASPM, C4orf46, MAD2L1, PTTG1, ATAD5, TONSL, POC1A, KIF23, TIPIN, CHTF18, CDK1, KIF14, CCDC18, CSE1L, RNASEH2A, TIMELESS, KIF18B, E2F7, ECT2, SPAG5, KPNB1, ZGRF1,
GSTCD, SUV39H2, FANCG, MTBP, MKI67, CCNF, PRKDC, PKMYT1, CAPRIN1, DMC1, USP1, RFC3, BRCA1, MCM5, CAD, AURKA, PFAS, CCNA2, ERCC6L, CCNE1, MCM3, CENPM, HNRNPU, HAUS6, SMARCB1,
C18orf54, DSN1, DBF4, ZNF724, ARHGAP11A, RAN, CENPW, CPSF3, CEP152, PCLAF, TRAIP, KIF20A, GMPS, RRM2, TCF3, CENPO, ALYREF, G2E3, SPC25, BORA, SLX4, KIF4A, ZNF318, RUMY1, NEIL3,
POLE2, NUSAP1, RUMY2, SUZ12, CNTRL, SMC3, MYBL2, POP1, MSH5, CHEK1, RCC1, UBE2S, RMI2, CENPI, FBXO5, CNOT9, BUB3, FANCM, CENPL, FANCB, PSMC3IP, HNRNPM, WDR54, NDC1, MCM10,
CNOT1, RUMY4, NUP188, TMPO-AS1, DDX39A, CHAF1A, CENPA, SNRNP200, PRR11, MCM8, FUS, UBE2C, CDT1, C5orf34, RUVBL1, EDRF1, CCT2, RECQL4, MPHOSPH9, SPC24, FAM111B, INCENP, EWSR1, XRCC6, TCF19,
RTTN, XPO5, KIF2C, ZNF695, TAF5, S1PR2, CENPU, RAD18, HYLS1, TPR, TFDP1, LRR1, PDCD11, HNRNPL, ACTL6A, TUBB, CBX3, UTP18, DDIAS, TMPO, KIAA0586, ATXN2L, MSH2, NUP107, NASP,
ZBTB32, ZC3H18, INTS2, SEMA7A, AURKB, H2AZ1, EDRF1-AS1, U2AF2, INTS7, TFAM, AHRR, NUP93, SMC6, CSNK1G1, RBBP4, SNRNP40, HAUS8, HEATR1, IQGAP3, ZNF730, ATAD2, POLA2, MCM7, DOT1L, CDK12
